GO term: S100 protein binding
Species: Canis lupus familiaris
Database: Gene Ontology annotations
Description: Binding to a S100 protein. S100 is a small calcium and zinc binding protein produced in astrocytes that is implicated in Alzheimer's disease, Down Syndrome and ALS.
Identifier: GO:0044548
Synonyms: S100 binding
Parent terms: is a protein binding
Aspect: molecular function
Evidence codes: IBA biological aspect of ancestor; IEA electronic annotation; ISS sequence or structural similarity

Genes annotated directly (4):
- A0A8I3RY45: enables, IBA; IEA
- FGF1 (fibroblast growth factor 1): enables, IEA; ISS
- S100A1 (S100 calcium binding protein A1): enables, IBA; IEA
- S100A8 (S100 calcium binding protein A8): enables, IBA; IEA

Genes annotated directly: enables, IEA (7):
- A0A8I3PUW7
- AGER (advanced glycosylation end-product specific receptor)
- AHNAK (AHNAK nucleoprotein)
- CACYBP (calcyclin binding protein)
- EZR (ezrin)
- IQGAP1 (IQ motif containing GTPase activating protein 1)
- KCNK3 (potassium two pore domain channel subfamily K member 3)
